Organism: Schizosaccharomyces pombe
Source: PomBase single-locus phenotype annotations
Further genes annotated only to more specific terms: 783

Genes whose perturbation gives this phenotype (10):
- ctr4 (Cu(2+) transporter complex subunit Ctr4): ctr4+ (wild_type, Overexpression, cell growth assay) PMID:28191457; ctr4delta (deletion, cell growth assay) PMID:28191457
- sty1 (mitogen-activated protein kinase Sty1): sty1-5CS-tpx1 (fusion_or_chimera, Not assayed or wild type, cell growth assay) PMID:37572670
- imp1 (importin alpha family nuclear import signal receptor adaptor Imp1): imp1delta (deletion, microscopy) PMID:15937127
- cut15 (karyopherin alpha Cut15): cut15-85 (amino_acid_mutation, Not assayed or wild type, microscopy) PMID:15937127
- fkh2 (DNA-binding forkhead transcription factor Fkh2): fkh2delta (deletion, cell growth assay) PMID:15777722
- wat1 (TOR complex subunit Wat1): wat1delta (deletion, cell growth assay) PMID:33437930
- hem13 (coproporphyrinogen III oxidase): hem13-1 (amino_acid_mutation, Overexpression, cell growth assay) PMID:28377506
- cmk2 (MAPK-activated protein kinase Cmk2): cmk2delta (deletion, cell growth assay) PMID:11886858
- oxs1: oxs1delta (deletion, cell growth assay) PMID:27664222
- pyk1 (pyruvate kinase): pyk1-T343A (amino_acid_mutation, Not assayed or wild type, cell growth assay) PMID:32319721

Phenotype: sensitive to oxidative stress
A cell phenotype observed in the vegetative growth phase of the life cycle in which cells show increased sensitivity to oxidative stress.
Identifier: FYPO:0000726
Synonyms: decreased growth during cellular response to oxidative stress; decreased vegetative cell population growth during cellular response to oxidative stress; hypersensitive to oxidative stress; sensitive to oxidative stress during vegetative growth
Parent terms: is a sensitive to stress during vegetative growth
Child terms with annotated genes: sensitive to hydrogen peroxide (789)
